microRNA: hsa-miR-3529-5p
Species: Homo sapiens
Database: DIANA-TarBase v9

Targets supported by HITS-CLIP (57):
AFF2, ARID2, ATP6V1B2, B3GAT3, CDC50A, CDKAL1, CDS2, CHMP7, CLCN6, CPLANE1, DDX5, DENND4A, DLG2, DYNC1H1, EIF4G1, ETNK1, FLRT2, GJB6, GPR137C, GRM5, GSN, HEBP2, HSPA9, IL6ST, IRS2,
KDM7A, KIF3A, LAMB2, LARP1, LRRC4, LRRC49, LRRC7, MAP2, MSMO1, MTMR10, NEDD4L, PDXK, PDZD2, PKD1, PPP1R10, PREP, PTPRZ1, RAPGEF5, RTL5, SCN1B, SEZ6L, SIRPB1, SLC9B2, SND1, SPAG9,
SYNPR, TMEM131L, TPRG1L, UBE2M, USP11, WAC, WBP2
